Set: ap-type membrane coat adaptor complex
Species: Homo sapiens
Database: Harmonizome dataset GO Cellular Component Annotations
Description: Any of several heterotetrameric complexes that link clathrin (or another coat-forming molecule, as hypothesized for AP-3 and AP-4) to a membrane surface; they are found on coated pits and coated vesicles, and mediate sorting of cargo proteins into vesicles. Each AP complex contains two large (a beta and one of either an alpha, gamma, delta, or epsilon) subunits (110-130 kDa), a medium (mu) subunit (approximately 50 kDa), and a small (sigma) subunit (15-20 kDa). (Gene Ontology, GO_0030119)
Link: http://amigo.geneontology.org/amigo/term/GO:0030119
Set type: cellular component
Association: gene-cellular component associations from curated gene annotations
Measurement: association by literature curation

Genes (38):
AP4M1, AP3S2, GGA1, AP2M1, AP3M2, ARCN1, TBC1D5, AP1M1, AP3B2, SYNRG, LRRN3, STON2, AP3B1, AP5Z1, AP2S1, AP2A2, AP1S2, AP1M2, AP1G1, AP1S1, AP1B1, AP5M1, GGA2, AP5S1, AFTPH,
AP1G2, PICALM, AP4B1, AP3S1, AP2A1, EGFR, EPS15, AP2B1, GGA3, AP3M1, SGIP1, LDLRAP1, AP5B1
